# negative regulation of phospholipase D activity (GO:1904006)

Organism: Mus musculus
Source: miEAA, GO Annotations indirect mature

microRNAs (2):
mmu-miR-24-3p, mmu-miR-7b-5p
